# cfa-miR-8868

Organism: Canis lupus familiaris
Source: miRDB v6.0
Method: targets predicted by MirTarget, scored from 50 to 100; a score above 80 is most likely real

Predicted targets, score 80 to 90 (19):
- PURA (purine rich element binding protein A)
- CALD1 (caldesmon 1)
- SLC25A32 (solute carrier family 25 member 32)
- FAM240A (family with sequence similarity 240 member A)
- KCNB1 (potassium voltage-gated channel subfamily B member 1)
- MLYCD (malonyl-CoA decarboxylase)
- KIF24 (kinesin family member 24)
- SIK2 (salt inducible kinase 2)
- DNAJC14 (DnaJ heat shock protein family (Hsp40) member C14)
- SH3TC2 (SH3 domain and tetratricopeptide repeats 2)
- ZNF317 (zinc finger protein 317)
- GABRQ (gamma-aminobutyric acid type A receptor subunit theta)
- SETDB2 (SET domain bifurcated histone lysine methyltransferase 2)
- PEG3 (paternally expressed 3)
- OTUB2 (OTU deubiquitinase, ubiquitin aldehyde binding 2)
- RIMKLA (ribosomal modification protein rimK like family member A)
- ZNF185 (zinc finger protein 185 with LIM domain)
- OGT (O-linked N-acetylglucosamine (GlcNAc) transferase)
- EMX2 (empty spiracles homeobox 2)

Predicted targets, score 90 to 100 (8):
- MGA (MAX dimerization protein MGA)
- ACADSB (acyl-CoA dehydrogenase short/branched chain)
- TMEM138 (transmembrane protein 138)
- KCNN3 (potassium calcium-activated channel subfamily N member 3)
- ZBTB10 (zinc finger and BTB domain containing 10)
- SATB2 (SATB homeobox 2)
- FYCO1 (FYVE and coiled-coil domain autophagy adaptor 1)
- RTN4RL1 (reticulon 4 receptor like 1)

Transcript models since retired from RefSeq, score 80 or more (44):
XM_014109424 XM_005624622 XM_014109423 XM_014113079 XM_014121290 XM_014111474 XM_005632922 XM_005632634 XM_005616083 XM_014119845 XM_005618880 XM_014111915 XM_005631669 XM_014111478 XM_014119842 XM_005633870 XM_535134 XM_014119846 XM_014109749 XM_014113077 XM_014119844 XM_014115376 XM_005641974 XM_014113080 XM_005633868
XM_014109306 XM_014111475 XM_014119843 XM_005617274 XM_005629597 XM_005637877 XM_005631357 XM_014111107 XM_014113078 XM_855575 XM_005617273 XM_005631356 XM_014111476 XM_005641969 XM_014111480 XM_014111477 XM_014111109 XM_005622969 XM_014119841
